Supernumerary tooth
Homo sapiens, Human Phenotype Ontology gene annotations

The presence of one or more teeth additional to the normal number.

Identifier: HP:0011069
Synonyms: Extra teeth; Hyperdontia; Increased number of teeth; Increased tooth count; Supernumerary teeth; Supplemental dentition
Parent terms: is a Abnormal number of teeth
Child terms with annotated genes: Supernumerary maxillary incisor (6); Mesiodens (3)

Genes with this phenotype in their diseases (48):
- ACSL4 (acyl-CoA synthetase long chain family member 4): Alport syndrome-intellectual disability-midface hypoplasia-elliptocytosis syndrome (ORPHA:86818, occasional)
- ADAMTS3 (ADAM metallopeptidase with thrombospondin type 1 motif 3): Hennekam syndrome (ORPHA:2136, very frequent)
- AMMECR1 (AMMECR nuclear protein 1): Alport syndrome-intellectual disability-midface hypoplasia-elliptocytosis syndrome (ORPHA:86818, occasional)
- APC (APC regulator of Wnt signaling pathway): familial adenomatous polyposis 1 (OMIM:175100, occasional); Familial adenomatous polyposis (ORPHA:733, occasional)
- ATP6V1B2 (ATPase H+ transporting V1 subunit B2): Zimmermann-Laband syndrome (ORPHA:3473, occasional)
- BCOR (BCL6 corepressor): microphthalmia, syndromic 2 (OMIM:300166)
- C2CD3 (C2 domain containing 3 centriole elongation regulator): Orofaciodigital syndrome type 14 (ORPHA:434179, frequent); orofaciodigital syndrome type 14 (OMIM:615948, 1/1)
- CBFB (core-binding factor subunit beta): cleidocranial dysplasia 2 (OMIM:620099, 2/7)
- CCBE1 (collagen and calcium binding EGF domains 1): Hennekam syndrome (ORPHA:2136, very frequent)
- CDH11 (cadherin 11): Elsahy-Waters syndrome (OMIM:211380, 1/2)
- CHD6 (chromodomain helicase DNA binding protein 6): Hallermann-Streiff syndrome (ORPHA:2108, frequent)
- CREBBP (CREB binding lysine acetyltransferase): Rubinstein-Taybi syndrome due to 16p13.3 microdeletion (ORPHA:353281, occasional); Rubinstein-Taybi syndrome due to CREBBP mutations (ORPHA:353277, occasional)
- DDX59 (DEAD-box helicase 59): Orofaciodigital syndrome type 5 (ORPHA:2919, occasional)
- DHCR7 (7-dehydrocholesterol reductase): Smith-Lemli-Opitz syndrome (ORPHA:818, occasional)
- DVL1 (dishevelled segment polarity protein 1): Autosomal dominant Robinow syndrome (ORPHA:3107, occasional)
- DVL3 (dishevelled segment polarity protein 3): Autosomal dominant Robinow syndrome (ORPHA:3107, occasional)
- DYNC2LI1 (dynein cytoplasmic 2 light intermediate chain 1): short-rib thoracic dysplasia 15 with polydactyly (OMIM:617088)
- DYRK1A (dual specificity tyrosine phosphorylation regulated kinase 1A): DYRK1A-related intellectual disability syndrome due to 21q22.13q22.2 microdeletion (ORPHA:268261, very rare)
- EP300 (EP300 lysine acetyltransferase): Rubinstein-Taybi syndrome due to EP300 haploinsufficiency (ORPHA:353284, occasional)
- EXT1 (exostosin glycosyltransferase 1): Trichorhinophalangeal syndrome type 2 (ORPHA:502, occasional)
- FAM20A (FAM20A golgi associated secretory pathway pseudokinase): Enamel-renal syndrome (ORPHA:1031, very rare)
- FAT4 (FAT atypical cadherin 4): Hennekam syndrome (ORPHA:2136, very frequent)
- FGF3 (fibroblast growth factor 3): Deafness with labyrinthine aplasia, microtia, and microdontia (ORPHA:90024, occasional)
- FZD2 (frizzled class receptor 2): Autosomal dominant Robinow syndrome (ORPHA:3107, occasional)
- HSPG2 (heparan sulfate proteoglycan 2): Schwartz-Jampel syndrome (ORPHA:800, occasional)
- IL11RA (interleukin 11 receptor subunit alpha): craniosynostosis and dental anomalies (OMIM:614188, 4/6)
- IL6ST (interleukin 6 cytokine family signal transducer): hyper-IgE recurrent infection syndrome 4A, autosomal dominant (OMIM:619752, 3/12)
- KCNE5 (potassium voltage-gated channel subfamily E regulatory subunit 5): Alport syndrome-intellectual disability-midface hypoplasia-elliptocytosis syndrome (ORPHA:86818, occasional)
- KCNH1 (potassium voltage-gated channel subfamily H member 1): Zimmermann-Laband syndrome (ORPHA:3473, occasional)
- KCNN3 (potassium calcium-activated channel subfamily N member 3): Zimmermann-Laband syndrome (ORPHA:3473, occasional)
- KCTD1 (potassium channel tetramerization domain containing 1): dental radicular dysplasia (OMIM:621434, 1/9)
- KRT14 (keratin 14): Naegeli-Franceschetti-Jadassohn syndrome (ORPHA:69087, occasional)
- MSX2 (msh homeobox 2): craniosynostosis 2 (OMIM:604757, occasional)
- NHS (NHS actin remodeling regulator): Nance-Horan syndrome (ORPHA:627, frequent)
- NXN (nucleoredoxin): Autosomal recessive Robinow syndrome (ORPHA:1507, occasional)
- OFD1 (OFD1 centriole and centriolar satellite protein): orofaciodigital syndrome I (OMIM:311200)
- PIGL (phosphatidylinositol glycan anchor biosynthesis class L): CHIME syndrome (ORPHA:3474, frequent)
- PTBP1 (polypyrimidine tract binding protein 1): STAD syndrome (OMIM:621495, 1/1)
- RAD21 (RAD21 cohesin complex component): Trichorhinophalangeal syndrome type 2 (ORPHA:502, occasional)
- RECQL4 (RecQ like helicase 4): Rothmund-Thomson syndrome type 2 (OMIM:268400)
- ROR2 (ROR family WNT receptor 2): Autosomal recessive Robinow syndrome (ORPHA:1507, occasional)
- RPS23 (ribosomal protein S23): brachycephaly, trichomegaly, and developmental delay (OMIM:617412, 1/2)
- RUNX2 (RUNX family transcription factor 2): cleidocranial dysplasia 1 (OMIM:119600, 1/1); Cleidocranial dysplasia (ORPHA:1452, very frequent)
- SLC37A4 (solute carrier family 37 member 4): congenital disorder of glycosylation, type IIw (OMIM:619525, 1/1)
- TCF12 (transcription factor 12): hypogonadotropic hypogonadism 26 with or without anosmia (OMIM:619718, 1/13)
- TRPS1 (transcriptional repressor GATA binding 1): Trichorhinophalangeal syndrome type 2 (ORPHA:502, occasional); trichorhinophalangeal syndrome, type III (OMIM:190351); Trichorhinophalangeal syndrome type 1 (ORPHA:77258, frequent)
- WNT5A (Wnt family member 5A): Autosomal dominant Robinow syndrome (ORPHA:3107, occasional)
- ZFX (zinc finger protein X-linked): intellectual developmental disorder, X-linked, syndromic 37 (OMIM:301118, 3/18)

Further genes annotated to more specific terms (8):
PUF60, MSX1, NECTIN1, IRF6, POU4F1, TP63, CAMTA1, TAF11
